Organism: Xenopus laevis
Source: Alliance of Genome Resources disease annotations
Evidence codes: IEA electronic annotation

Associated genes (24):
- ptgs2.L (prostaglandin-endoperoxide synthase 2 L homeolog): marker via orthology, IEA based on PTGS2 (Hsa)
- nme2.S (NME/NM23 nucleoside diphosphate kinase 2 S homeolog): marker via orthology, IEA based on NME2 (Hsa)
- nme2.L (NME/NM23 nucleoside diphosphate kinase 2 L homeolog): marker via orthology, IEA based on NME2 (Hsa)
- pdgfd.S (platelet derived growth factor D S homeolog): implicated via orthology, IEA based on PDGFD (Hsa)
- cftr.S (cystic fibrosis transmembrane conductance regulator S homeolog): marker via orthology, IEA based on CFTR (Hsa)
- fgf8.L (fibroblast growth factor 8 L homeolog): marker via orthology, IEA based on FGF8 (Hsa)
- casp1.L (caspase 1 L homeolog): marker via orthology, IEA based on CASP1 (Hsa)
- tp73.L (tumor protein p73 L homeolog): marker via orthology, IEA based on TP73 (Hsa)
- pdgfb.S (platelet derived growth factor subunit B S homeolog): implicated via orthology, IEA based on PDGFB (Hsa)
- tp73.S (tumor protein p73 S homeolog): marker via orthology, IEA based on TP73 (Hsa)
- casp6.L (caspase 6 L homeolog): marker via orthology, IEA based on CASP6 (Hsa)
- pdgfb.L (platelet derived growth factor subunit B L homeolog): implicated via orthology, IEA based on PDGFB (Hsa)
- fgf8.S (fibroblast growth factor 8 S homeolog): marker via orthology, IEA based on FGF8 (Hsa)
- cftr.L (cystic fibrosis transmembrane conductance regulator L homeolog): marker via orthology, IEA based on CFTR (Hsa)
- srd5a1.S (steroid-5-alpha-reductase, alpha polypeptide 1 (3-oxo-5 alpha-steroid delta 4-dehydrogenase alpha 1) S homeolog): implicated via orthology, IEA based on SRD5A1 (Hsa)
- igf1r.L (insulin like growth factor 1 receptor L homeolog): marker via orthology, IEA based on IGF1R (Hsa)
- fgf7.L (fibroblast growth factor 7 L homeolog): marker via orthology, IEA based on FGF7 (Hsa)
- rela.L (RELA proto-oncogene, NF-kB subunit L homeolog): marker via orthology, IEA based on RELA (Hsa)
- rela.S (RELA proto-oncogene, NF-kB subunit S homeolog): marker via orthology, IEA based on RELA (Hsa)
- igf1r.S (insulin like growth factor 1 receptor S homeolog): marker via orthology, IEA based on IGF1R (Hsa)
- fgf7.S (fibroblast growth factor 7 S homeolog): marker via orthology, IEA based on FGF7 (Hsa)
- casp1.S (caspase 1 S homeolog): marker via orthology, IEA based on CASP1 (Hsa)
- ptgs2.S (prostaglandin-endoperoxide synthase 2S homeolog): marker via orthology, IEA based on PTGS2 (Hsa)
- pdgfd.L (platelet derived growth factor D L homeolog): implicated via orthology, IEA based on PDGFD (Hsa)

Disease: prostatic hypertrophy
Increase in constituent cells in the PROSTATE, leading to enlargement of the organ (hypertrophy) and adverse impact on the lower urinary tract function. This can be caused by increased rate of cell proliferation, reduced rate of cell death, or both.
Identifier: DOID:11132
Synonyms: benign prostatic hyperplasia; benign prostatic hypertrophy; prostatic hyperplasia
Parent terms: is a prostate disease
